Organism: Danio rerio
Source: Alliance of Genome Resources disease annotations
Evidence codes: IEA electronic annotation

Associated genes (1):
- slitrk6 (SLIT and NTRK-like family, member 6): implicated via orthology, IEA based on SLITRK6 (Hsa)

Disease: high myopia-sensorineural deafness syndrome
A syndrome characterized by severe myopia and moderate to profound, bilateral, progressive sensorineural hearing loss that has material basis in homozygous or compound heterozygous mutation in the SLITRK6 gene on chromosome 13q31.1.
Identifier: DOID:0111628
Synonyms: deafness and myopia; deafness and myopia syndrome; DFNMYP
Parent terms: is a autosomal recessive disease; is a sensorineural hearing loss; is a syndrome; is a High Myopia; is a Deafness
